GAD Gene-Disease Associations
Organism: Homo sapiens
Source: Harmonizome
Gene-disease associations curated from genetic association studies

## activated protein c resistance; retinal neovascularization; retinal vein occlusion
disease cluster belonging to disease group cardiovascular (Genetic Association Database)
Genes: F5

## regional fat distribution
disease cluster belonging to disease group metabolic (Genetic Association Database)
Genes: ADRB2

## atherosclerosis, coronary; atherosclerosis, carotid
disease cluster belonging to disease group cardiovascular (Genetic Association Database)
Genes: NOS3

## complication, cardiovascular pregnancy; pregnancy complications, cardiovascular; venous thrombosis
disease cluster belonging to disease group cardiovascular (Genetic Association Database)
Genes: ACE, F2, F5, MTHFR

## activated protein c resistance; postphlebitic syndrome; varicose ulcer
disease cluster belonging to disease group cardiovascular (Genetic Association Database)
Genes: F5

## increased interleukin-10 (il-10) plasma levels
disease cluster belonging to disease group immune (Genetic Association Database)
Genes: IL10

## cystic fibrosis; diabetes complications
disease cluster belonging to disease group other (Genetic Association Database)
Genes: CFTR

## hepatitis c, chronic; liver diseases; liver diseases, alcoholic
disease cluster belonging to disease group infection (Genetic Association Database)
Genes: CD14, TLR4

## coronary artery spasm
disease cluster belonging to disease group cardiovascular (Genetic Association Database)
Genes: CYBA, IL6, MMP3, PLA2G7, PON1

## infertility, female; ovarian failure, premature
disease cluster belonging to disease group reproduction (Genetic Association Database)
Genes: FMR1

## htlv-i infections; spinal cord diseases
disease cluster belonging to disease group infection (Genetic Association Database)
Genes: HLA-A, HLA-B, HLA-C

## infection; thrombosis
disease cluster belonging to disease group infection (Genetic Association Database)
Genes: IL6, TNF

## leukemia; bladder cancer; radiotherapy
disease cluster belonging to disease group cancer (Genetic Association Database)
Genes: APEX1, ERCC2, ERCC4, MLH1, MSH3, XRCC1

## migraine risk
disease cluster belonging to disease group neurological (Genetic Association Database)
Genes: MTHFR

## recurrent early fetal loss
disease cluster belonging to disease group other (Genetic Association Database)
Genes: MTHFR

## amyloid neuropathies, familial; constipation; diarrhea; gastrointestinal diseases; nausea; vomiting
disease cluster belonging to disease group neurological (Genetic Association Database)
Genes: COMT, SLC6A4

## dna damage; ehlers-danlos syndrome;
disease cluster belonging to disease group other (Genetic Association Database)
Genes: GSTM1, GSTP1, GSTT1

## blood transfusion
disease cluster belonging to disease group cardiovascular (Genetic Association Database)
Genes: LTA, SFTPB

## insulin; body fat
disease cluster belonging to disease group metabolic (Genetic Association Database)
Genes: ADIPOQ

## carcinoma; gastrointestinal neoplasms
disease cluster belonging to disease group cancer (Genetic Association Database)
Genes: TP53

## carcinoma, squamous cell; papillomavirus infections; uterine cervical neoplasms
disease cluster belonging to disease group cancer (Genetic Association Database)
Genes: POLI

## acute-phase reaction; community-acquired infections; pneumonia
disease cluster belonging to disease group infection (Genetic Association Database)
Genes: MBL2

## bacterial infections; churg-strauss syndrome; vasculitis; wegener granulomatosis
disease cluster belonging to disease group infection (Genetic Association Database)
Genes: MBL2

## 5-fluorouracil- related toxicity
disease cluster belonging to disease group pharmacogenomic (Genetic Association Database)
Genes: DPYD

## minimum lifetime body mass index
disease cluster belonging to disease group metabolic (Genetic Association Database)
Genes: HTR1B

## chromosome aberrations; chromosome abnormality; hamartoma; hypothalamic diseases
disease cluster belonging to disease group unknown (Genetic Association Database)
Genes: GLI3

## coronary vasomotion
disease cluster belonging to disease group cardiovascular (Genetic Association Database)
Genes: NOS3

## ventricular function, left
The hemodynamic and electrophysiological action of the left HEART VENTRICLE. Its measurement is an important aspect of the clinical evaluation of patients with heart disease to determine the effects of the disease on cardiac performance. (Experimental Factor Ontology, EFO_0004295)
Genes: KCNB2, SLIT2

## cerebral amyloid angiopathy; senile plaques
disease cluster belonging to disease group cardiovascular (Genetic Association Database)
Genes: APOE, LRP1, OLR1

## cholesterol, hdl; cholesteryl ester transfer protein
disease cluster belonging to disease group metabolic (Genetic Association Database)
Genes: CETP

